congenital limbs-face contractures-hypotonia-developmental delay syndrome
Homo sapiens, Rat Genome Database disease ontology annotations

A syndrome that is characterized by congenital contractures of the limbs and face, resulting in characteristic facial features, hypotonia, and variable degrees of developmental delay and that has material basis in heterozygous mutation in the NALCN gene on chromosome 13q33.

Identifier: DOID:0081048
Synonyms: CLIFAHDD; CLIFAHDD syndrome; congenital contractures of the limbs and face, hypotonia, and developmental delay
Parent terms: is a autosomal dominant disease; is a autosomal recessive disease; is a syndrome; is a Muscle Hypotonia; is a Congenital Limb Deformities; is a Contracture; is a Developmental Disabilities; is a Craniofacial Abnormalities
Evidence codes: IAGP association of genotype and phenotype

Genes annotated directly (2):
- TSEN2 (tRNA splicing endonuclease subunit 2): IAGP from ClinVar PMID:25741868
- NALCN (sodium leak channel, non-selective): IAGP from ClinVar; IAGP from OMIM; IAGP from ClinVar PMID:23749988; 3 more
